GNF-Pf-3464
Homo sapiens, DSigDB

Evidence: PubChem bioassay activity

Targets (21):
- ALOX15 (arachidonate 15-lipoxygenase): Potency 2.5119 uM
- BAZ2B (bromodomain adjacent to zinc finger domain 2B): Potency 56.2341 uM
- CACNA1B (calcium voltage-gated channel subunit alpha1 B): IC50 9.58 uM; IC50 14.0 uM
- COPS5 (COP9 signalosome subunit 5)
- CYP2C19 (cytochrome P450 family 2 subfamily C member 19)
- CYP2C9 (cytochrome P450 family 2 subfamily C member 9)
- DLD (dihydrolipoamide dehydrogenase)
- DNMT1 (DNA methyltransferase 1)
- EIF4H (eukaryotic translation initiation factor 4H)
- GAPDH (glyceraldehyde-3-phosphate dehydrogenase)
- GSK3A (glycogen synthase kinase 3 alpha): AC50_uM 32.57 uM
- PABPC1 (poly(A) binding protein cytoplasmic 1)
- PAFAH2 (platelet activating factor acetylhydrolase 2)
- PHOSPHO1 (phosphoethanolamine/phosphocholine phosphatase 1)
- PLA2G7 (phospholipase A2 group VII)
- POLB (DNA polymerase beta): Potency 31.6228 uM
- PRMT1 (protein arginine methyltransferase 1)
- PSIP1 (PC4 and SRSF1 interacting protein 1)
- PSMD14 (proteasome 26S subunit, non-ATPase 14)
- UHRF1 (ubiquitin like with PHD and ring finger domains 1)
- VDR (vitamin D receptor): Potency 44.6684 uM
